# OMECAMTIV MECARBIL

Organism: Homo sapiens
Source: Probes & Drugs

Targets (8):
- MYBPC3 (myosin binding protein C3): modulator
- MYH6 (myosin heavy chain 6): activator; drug target
- MYH7 (myosin heavy chain 7): activator; drug target
- MYH7B (myosin heavy chain 7B): activator; drug target
- MYL2 (myosin light chain 2): activator; drug target
- MYL3 (myosin light chain 3): activator; drug target
- MYL4 (myosin light chain 4): activator; drug target
- MYL7 (myosin light chain 7): activator; drug target
